microRNA set: long-term synaptic depression (GO:0060292)
Species: Homo sapiens
Database: miEAA, GO Annotations indirect mature

microRNAs (124):
hsa-miR-4273 hsa-miR-190a-3p hsa-miR-548aj-3p hsa-miR-519d-5p hsa-miR-363-3p hsa-miR-4646-3p hsa-miR-6776-3p hsa-miR-320d hsa-miR-4433b-3p hsa-miR-4776-3p hsa-miR-548t-3p hsa-miR-4775 hsa-miR-548ac hsa-miR-1282 hsa-miR-32-5p hsa-miR-324-5p hsa-miR-4433a-5p hsa-miR-4672 hsa-miR-4712-3p hsa-miR-676-5p hsa-miR-98-5p hsa-miR-8077 hsa-miR-4693-3p hsa-miR-516a-5p hsa-miR-3613-3p
hsa-miR-92b-3p hsa-miR-4789-5p hsa-miR-3616-3p hsa-miR-3187-3p hsa-miR-3064-3p hsa-miR-890 hsa-miR-4474-5p hsa-miR-548x-3p hsa-miR-126-3p hsa-miR-153-3p hsa-miR-320a-3p hsa-miR-26a-5p hsa-miR-1911-5p hsa-miR-30c-5p hsa-miR-548ah-3p hsa-miR-548aa hsa-miR-548z hsa-miR-5590-3p hsa-miR-6083 hsa-miR-155-5p hsa-miR-8076 hsa-miR-6768-5p hsa-miR-92a-3p hsa-miR-548ae-3p hsa-miR-5695
hsa-miR-320b hsa-miR-25-3p hsa-miR-4667-3p hsa-miR-590-3p hsa-miR-6513-3p hsa-miR-548bb-3p hsa-miR-4255 hsa-miR-1237-3p hsa-miR-4433b-5p hsa-miR-4429 hsa-miR-95-5p hsa-miR-1307-3p hsa-miR-367-3p hsa-miR-2467-3p hsa-miR-548am-3p hsa-miR-142-5p hsa-miR-6740-5p hsa-miR-4529-5p hsa-miR-338-5p hsa-miR-4490 hsa-miR-3978 hsa-miR-448 hsa-miR-1245b-5p hsa-miR-642b-5p hsa-miR-5011-5p
hsa-miR-4715-3p hsa-miR-4465 hsa-miR-29a-5p hsa-miR-124-5p hsa-miR-548j-3p hsa-miR-296-3p hsa-miR-3142 hsa-miR-3127-3p hsa-miR-519e-5p hsa-miR-4422 hsa-miR-3922-5p hsa-miR-6835-3p hsa-miR-2117 hsa-miR-1470 hsa-miR-320c hsa-miR-4469 hsa-miR-1297 hsa-miR-6756-3p hsa-miR-615-3p hsa-miR-4261 hsa-miR-6839-3p hsa-miR-30b-5p hsa-miR-5004-3p hsa-miR-410-3p hsa-miR-5088-3p
hsa-miR-4320 hsa-miR-7156-5p hsa-miR-3924 hsa-miR-548ap-3p hsa-miR-548av-3p hsa-miR-2681-5p hsa-miR-624-5p hsa-miR-4682 hsa-miR-4738-3p hsa-miR-31-5p hsa-miR-340-5p hsa-miR-6867-5p hsa-miR-1277-5p hsa-miR-3940-5p hsa-miR-1-3p hsa-miR-3182 hsa-miR-26b-5p hsa-miR-4774-5p hsa-miR-548aq-3p hsa-miR-548d-3p hsa-miR-515-5p hsa-miR-27b-3p hsa-miR-548h-3p hsa-miR-4507
